negative regulation of telomeric D-loop disassembly
Mus musculus, Gene Ontology annotations

Any process that stops, prevents or reduces the frequency, rate or extent of telomeric D-loop disassembly.

Identifier: GO:1905839
Synonyms: down regulation of telomeric D-loop disassembly; down-regulation of telomeric D-loop disassembly; downregulation of telomeric D-loop disassembly
Parent terms: is a negative regulation of telomeric loop disassembly; is a regulation of telomeric D-loop disassembly
Regulates: negatively regulates telomeric D-loop disassembly
Aspect: biological process
Evidence codes: IBA biological aspect of ancestor; IEA electronic annotation; ISO sequence orthology

Genes annotated directly (2):
- Terf2 (telomeric repeat binding factor 2): involved in, IBA; IEA; ISO
- Terf1 (telomeric repeat binding factor 1): involved in, IBA; IEA; ISO
